Organism: Homo sapiens
Source: Enrichr library Virus-Host PPI P-HIPSTer 2020
Set type: human proteins that interact, or are predicted to interact, with a virus or viral protein
Resource: http://phipster.org/

Genes (18):
- UBD (ubiquitin like modifier D)
- BRCA1 (BRCA1 DNA repair associated)
- YWHAE (tyrosine 3-monooxygenase/tryptophan 5-monooxygenase activation protein epsilon)
- STAT3 (signal transducer and activator of transcription 3)
- YWHAB (tyrosine 3-monooxygenase/tryptophan 5-monooxygenase activation protein beta)
- CSNK2A1 (casein kinase 2 alpha 1)
- GRB2 (growth factor receptor bound protein 2)
- ESR1 (estrogen receptor 1)
- YWHAH (tyrosine 3-monooxygenase/tryptophan 5-monooxygenase activation protein eta)
- SFN (stratifin)
- SRC (SRC proto-oncogene, non-receptor tyrosine kinase)
- STAT1 (signal transducer and activator of transcription 1)
- VCAM1 (vascular cell adhesion molecule 1)
- BAG3 (BAG cochaperone 3)
- YWHAG (tyrosine 3-monooxygenase/tryptophan 5-monooxygenase activation protein gamma)
- FN1 (fibronectin 1)
- YWHAZ (tyrosine 3-monooxygenase/tryptophan 5-monooxygenase activation protein zeta)
- YWHAQ (tyrosine 3-monooxygenase/tryptophan 5-monooxygenase activation protein theta)

Set: Cercopithecine alphaherpesvirus 2 envelope glycoprotein L (gene: UL1)
